Organism: Arabidopsis thaliana
Source: Plant Cistrome DAP-seq (O'Malley et al. 2016) (part 2 of 2)
Assay: DAP-seq on native, methylated leaf genomic DNA
Peaks: 16141
Target rule: peak summit from 1,000 bp upstream to 200 bp downstream of the gene start

Genes with a peak near their start, continued:
AT3G43431, AT1G01150, AT3G55940, AT2G34380, AT3G09320, IQD10, VPS9B, AT2G34890, AT4G35680, AT4G04260, AT3G23460, LSU4, AT3G03510, AT2G40765, AT1G42480, AT5G01860, AT1G78720, AT2G21760, APX5, UXS5, AT4G12280, AT3G24614, AT2G05786, AT5G25050, SPK1,
AT3G50990, AT3G07115, RWA4, AT1G17300, APTX, SRF4, AT5G07135, AT1G23850, AT5G58740, MEE13, AT5G55110, PP2C5, AT3G45330, PDX1.2, FRA1, AT4G11655, AT5G17650, QWRF4, SCRL20, RD22, AT4G05270, AT2G30380, RUS2, AT1G48280, AT1G12450,
GPX4, AT1G13050, MES18, AT1G18960, LIS, AT5G55330, AT2G16360, AT5G64090, AT3G11415, AT2G12170, AT4G35320, CIPK3, CAB3, SCY1, AT1G65780, WNK5, ISU1, AT4G10370, POP2, AT1G76250, AT5G41550, AT3G10750, TPR8, PTR5, AT3G14595,
AT5G16210, RPL, AT2G05320, AT2G14440, CYP71B23, RLP21, AT1G53010, RTNLB13, KINESIN-13A, AT2G37470, AT4G11410, EXO70H1, DHAR2, AT2G42170, AT5G65920, ENDO5, AT4G29420, AT3G06780, AT3G27050, AT1G20250, AT2G02370, ATRER1A, AT1G72620, AT1G30760, AT3G06880,
AT5G06190, AT1G78940, AT3G21660, CAT4, AT2G44070, AT5G05880, AT4G11700, TBL14, ARO4, AT3G49190, AT2G29860, ARPC3, CIP111, AT3G45670, AT2G28770, AT5G02460, AT5G52700, AT5G24000, AT5G57400, AT1G74830, TMK1, AT5G22210, PLL5, MEE27, AT1G18490,
SCPL15, AT5G59250, AT1G33500, PDE327, AT3G51390, BUB3.2, RPN1B, AT1G53820, GFA2, ATK3, AT5G67540, AT4G09432, AT2G22795, AT1G74545, AT5G60330, AT2G39650, UMAMIT42, SEP4, CASP5, BME3, AT2G28870, GH9A1, AT5G62200, U49.1, AT1G02380,
AT3G45740, ACS, RLP54, TBL3, MPK3, WRKY49, LBD27, AT2G41770, AT4G23330, AT1G04540, MEE51, AT3G14510, AT5G39380, AT2G29065, AT4G12731, AT2G24545, AT2G33855, AT2G47890, AT2G36110, BLH11, AT5G16680, CCR1, AT5G39940, AT2G23650, AT3G58820,
GH9B5, AT2G33090, CYP88A3, SNI1, AR192, AT3G55930, AT2G31725, AT3G15240, AT2G32850, AT3G09180, AT2G16270, MIR166d, RUS6, LCR50, AT5G25340, AT1G75640, AT1G43610, AT1G35350, AT3G25572, AT1G11270, RR20, AT5G10630, HP6, AT2G41550, AT3G47910,
AT5G61510, GEX3, AT1G64107, TAS1C, CLPR4, AT4G21366, AT1G51850, AT1G54410, AT3G45040, AT2G16790, DOF2, AT5G52780, AT3G60110, AT3G20978, AT5G35050, EDA36, HB30, OFP4, AT1G30515, AT2G41190, AT3G46260, AT3G63270, AT3G24255, AT2G48080, AT4G16380,
AT2G42450, AT1G33925, UGP1, AT3G45638, AT2G27090, AT1G15760, HIK, AT1G65010, AT3G56740, AT3G51265, NPC4, CXXS2, NAC083, SUS2, AT5G02170, ACA2, AT3G52830, AGP9, AT5G54850, AT1G55680, AT2G19300, GGT2, AT5G60610, AT3G07310, RLP15,
AGL41, AT5G62970, UGE1, AT3G11760, CHR34, AT1G22120, MKK3, AT5G51930, HAI3, AT1G12451, AT4G30050, CYP89A6, AT4G28430, DR4, AT3G52630, AT5G17390, AT4G01130, TRANS11, AT1G52540, MYB74, CID4, AT1G53440, AT3G58530, RID2, AT2G24380,
APL, AT3G59840, AT4G23510, AT4G31660, AT1G77750, MLP-300B, CYP704A1, AT3G23770, CYTC6A, AT2G27520, AT3G26580, AT5G67140, AT4G26582, MBD4, PRPL11, AT1G80745, AT1G52320, AT5G03350, AT5G23830, AGP12, AT3G18170, AT5G15050, SRF7, AT4G18080, PSF2,
ADF4, HSF4, AT4G34950, NYC1, AT1G31080, BIR6, arpc2b, AT5G01881, AT4G31570, AT3G57450, MMH-1, AT4G30830, AT3G20280, AT1G16000, AT5G04480, AT3G48400, AT4G09100, AT5G65820, AT3G58340, AT3G27860, AT5G52490, CRK6, GC1, CLPC1, AT1G70250,
AT5G43400, YSL2, AT1G51035, TAF7, AT3G21338, TSM1, FEZ, NAC070, AT4G02110, AT3G19430, AT3G42150, HHP2, AT1G28000, AT1G72840, THH1, TRM6, PAP18, AT5G65910, PIF4, AT1G16480, CPK16, BGAL12, CYP71A23, bZIP68, AT1G56400,
EMB3123, AT2G25360, AT3G23760, LIN2, AT4G12115, AT5G64640, SYP61, AT3G44150, BCA3, AT1G33090, RTM3, RR16, CBL, ABCC7, WRNEXO, AT1G70340, AT1G63206, AT4G18900, GPX2, AT4G11175, AT3G58360, CHX3, AT1G22850, GDPD2, AT4G21250,
AT5G49060, AT1G21340, AT1G13640, SNRK2-8, AT3G10460, AT3G06920, AT1G08400, BIP3, ELF3, AT5G64460, RHF2A, ABI1, VAMP724, ICK5, AT5G46820, ARF1, NRT2.6, EIF4A1, UKL3, AT3G18670, AT5G25840, AT2G39790, AT1G08410, AT3G44820, AT5G17795,
EDA5, AT1G13010, AT1G66420, AT3G48275, AT5G58390, AT1G17970, CYP71B13, MES19, AT2G04810, AT3G45850, NF-YA2, AT5G18850, AT5G24870, AT3G56580, FTSZ1-1, NAC2, AT1G75260, AT3G04200, AT4G31460, AT1G07190, AT3G63050, AT3G63380, AT2G14110, NAKR3, FUT11,
ST2A, AT5G53380, AT1G73700, ABCB17, ARO3, AT3G49480, RBL4, CYP89A7, AT4G04690, SCAMP4, AT3G08490, AT2G33180, AT3G29300, AT4G27290, AT1G53640, AT3G20710, AT1G62820, CAX3, CEN2, AT1G14940, AT1G72290, PIRL6, AT5G60650, VFB2, AT5G16700,
FBA8, AT1G28690, AT3G56590, AT5G35950, AT3G23605, AT2G20150, AT1G12540, RAC10, AGL87, PIMT1, AT5G26250, AT5G55840, CYP705A33, AT1G77330, AT3G23880, 4CL1, CYP76C2, AT4G40020, AT1G74820, AT2G29670, AT1G61840, PUP1, XERICO, ERD7, EXPA16,
AT5G66960, AT1G43980, CHI, AT5G17670, AT4G34730, AT5G05795, AT5G01740, TBL33, ZPR2, UGP3, AT3G18950, AT5G05050, AT4G16410, AT2G29220, AT1G64450, AT4G30330, AT5G04000, AT3G57940, TAF14, AT1G72590, RLP40, UBP3, GXM3, AT1G19970, AT1G51900,
AT2G35140, DIN9, SEC1B, TLP3, AT4G32930, AT3G10986, AT2G27410, AT2G43120, AT1G66810, GALS2, AT5G38210, SUC7, AT4G40000, AT2G40390, TCH2, AT5G67340, AT5G39230, AT3G49055, AT1G30350, UBP11, AT4G05220, BCS1, FRD3, NACA2, AT5G19580,
PSAK, AT1G68200, MTM1, AT1G28080, AT5G19870, LCR76, AT5G49690, AT5G01890, AT3G57030, AT5G17847, AT4G34560, CYP71B4, AT2G32050, AT1G53550, TPS7, UGE2, EIR1, AT3G46420, IDA, RKD4, NF-YB8, AT4G03175, AT1G32690, AT5G24316, PSP,
BEH1, MC5, AT5G58787, AT1G50930, AT4G03130, AT3G13335, AT2G31930, AT1G18680, MOS2, DML1, AT1G68500, AT3G58330, GASA6, AT2G39415, AT1G04501, AT1G09645, AT1G20240, AHL1, AT3G16510, SYP112, AT5G65290, ESP, AT5G14011, RCI3, DL3,
AT5G25430, MIR847, PERK7, iqd2, AT5G11930, IPP2, AT1G21790, AT5G19440, AT5G14560, EDA31, AT5G16420, AT4G35030, TY1, AT3G21781, AT5G16120, MIR416, PSD2, AT5G55150, AT3G49744, AT3G61035, PAP10, AT4G09630, AT2G37540, AT2G48075, AT1G29520,
NAP, LCL1, AT4G33900, AT3G60080, AT3G03847, AT4G31010, AT2G36210, AT3G43250, MC6, AT1G66660, AT4G31330, AT3G05327, ARI12, AT5G62840, AT2G15325, AT4G28370, AT3G04330, AT1G06923, AT5G16070, AT4G09440, PGSIP7, AT5G48560, CYP94D2, AT1G77960, RTFL10,
AT3G46720, CA2, AT3G60960, CIPK18, AT2G42247, AT3G57800, AT2G44370, AtMT4a, AT2G39420, AT1G63790, CARA, AT3G15534, AT4G29035, AT5G20310, AT4G17210, AT5G38550, LURP1, CRY2, XIE, DPB, UGT73C2, AT4G08351, AGP19, KIPK, OLEO4,
AT3G23175, AT1G25472, AT3G60180, AT4G22370, AT3G09510, AT3G16780, AT3G25590, OXS3, UNE12, AT1G58120, AT3G21650, AT1G65170, AT5G27945, AT3G19940, AT3G23360, EDA12, AT5G64130, WIH1, AT5G40510, BHLH100, UF3GT, AT2G22940, PAP22, AT4G14190, AT4G35985,
CDC20.5, AT1G22430, WRKY11, AT3G63320, AT3G54410, AT3G04590, ESK1, DGAT3, RL6, PAO3, AT2G29820, PHE1, AT5G07160, AT1G28280, NBP35, AT3G56410, AT1G61795, AT1G65160, TBP1, BLT, AT2G44390, TMN7, EDA14, CEL5, AT1G67590,
AT2G20560, PP2-B1, AT1G55210, UGT73B4, AGP22, PAP1, CYP706A7, ROT3, AT5G64855, AT3G51250, AT4G02230, AT5G20885, AT5G24879, ASG2, ENODL16, AT4G05260, PAL1, AT5G59960, AT5G55530, DFB, AT3G20160, AT3G57850, GASA2, AT2G20921, AT3G62620,
RTFL6, AT5G10740, AT5G07340, AT5G65533, AT5G44690, AT1G52430, AT4G20095, AT3G06145, RAB1A, ABIL1, SPPL1, AT1G65484, CRF6, CDC25, HLS1, AT2G31390, FIB2, SGR2, AT3G01322, AT5G51470, AT5G19473, HOS3-1, AT5G17730, ASPGB1, AT4G05310,
AT3G55420, AT3G53170, ABCG41, AT5G37540, AT2G37160, AT5G35660, AT2G21440, AT5G39450, LUL2, CRK12, AT3G01961, AT2G04845, Phox1, AT1G74440, AT4G03630, AT1G03540, APT1, AT3G22030, AT1G26390, HEMA3, BRH1, AT2G32905, AT1G69252, CRR6, AT2G21420,
GNA1, AT2G24300, AT1G69430, AT5G56520, DGS1, ATMYC1, AT1G11362, AT5G47510, ORP4B, AT4G16220, MAP65-2, AT1G17160, AT4G24265, TUB6, AT5G51840, AT5G44770, MEE66, AT1G70120, PI4K GAMMA 7, LUP1, AT5G44065, AT4G31740, UGT85A4, AT1G55615, AT5G65540,
AT1G64300, ROPGEF10, ABCI9, RPS2, AT4G21920, AT1G49200, AT1G17310, AT5G57730, AT1G50870, LIL3:2, MORF4, AT1G02710, PI4K GAMMA 1, AT2G16018, AT2G30020, RLK, MAN1, ANAC087, AT5G55100, KEU, AT3G21120, RAP2.4, PANK2, OFP8, AT4G27700,
AT3G15220, HAC12, SSP, SKIP3, AT3G06640, RPK1, FLS5, RTFL11, ATB BETA, AT3G05810, AT4G18501, AT4G01915, ELF5A-3, BPG2, RPC14, AT5G38240, AT2G39920, CYP702A3, AT5G07810, UTR6, AT1G61610, WAK3, CYSB, SAMBA, AT3G55890,
AT1G29020, AT2G16890, AT2G37800, AIG1, AT1G73875, AT3G01085, AT1G79030, HOG1, OVA5, AT5G44562, AT1G16100, AT4G27435, AT1G02760, AT1G25480, IDH-V, AT2G34010, AGD15, EMB2719, AT5G03668, AT1G03990, NAC032, HK5, AT3G43623, SLK2, AT5G65440,
AT3G26540, AT2G35900, CYSA, AT4G04730, JMJ14, AT5G38610, AT5G53770, AT5G15000, AT1G25988, AT2G01560, AT5G64780, AT1G31175, AT1G50470, AT1G60240, AT2G29290, LCR, DPD1, AT4G03010, AT5G59060, HB-1, DAA1, AT3G05170, UBQ12, smB, AT2G44940,
A/N-InvA, AT1G55805, SSP4, AT2G25052, AT3G11800, AT4G31615, AT4G16230, AT2G36570, AT4G38560, AT2G25737, AT1G31460, AT3G60760, AT4G29450, PARP1, SmD3, AGL105, PUM19, AT5G04980, CAO, AT4G13190, RPD1, AT1G16180, AT5G56690, AT4G22560, AT3G29630,
AT1G14240, AT5G60520, FAP3, AT5G10560, AT3G22440, AT1G71140, AT4G00610, MYB49, AT2G16580, GBF2, AT2G35945, MAPKKK16, AT5G47190, EMB2423, AT3G06270, MIR830, AT1G67000, PDE247, CYP705A28, AT2G30850, MIR844, AT5G52550, AT5G41460, AT1G06100, WRKY75,
AT2G46308, SAUR29, AT5G35640, SDH7, EXPB2, AT3G26880, AT4G20290, AT1G05280, AT2G24550, FLA6, AT5G08390, AT1G52615, CPL2, AT5G49350, MIR864, AT2G03660, AT4G23350, AT4G15050, CRK27, AT4G37409, AT4G12600, AT5G36240, AT4G10480, RMR1, AT2G37150,
AT1G27480, AT4G10596, AT3G19235, CESA9, AT1G76980, ACS2, AT5G54130, AT1G20210, SYD, AT5G46060, CCH, AT1G58122, AT1G72645, AT3G58420, AT4G36190, IAA10, AT5G25102, AT4G15040, AT3G50030, AT3G59020, AT1G65150, LCR55, AT5G03430, AT3G56050, AT4G18450,
BAM4, AT1G62520, AT5G63020, AT3G27390, AT3G14431, AT1G69523, CAMS1, AT5G55860, AT4G37420, 2-Cys Prx B, AT2G40860, CRK7, AT5G53650, AT4G36560, AT4G36010, HDS, CYP71B38, AT4G22110, AT4G09970, IRX3, AT1G22420, AT3G03626, DRP5A, AT1G09400, AT5G16300,
AT1G23560, AT1G55830, SPL10, LEP, AT2G19320, AT3G21215, AT4G00467, AT3G56430, RLM1, AT3G57540, AT1G66430, AT2G05812, AT5G18090, AT1G12390, PIRL9, DiT1, AT2G41945, AT5G60530, AT3G07025, AT5G54760, AT5G18970, AT5G10590, AT5G09560, ECT8, AT3G55810,
AT4G16355, AT5G26731, GLB3, HSFC1, ENO1, TT12, AT3G08000, PAP6, AT5G42410, BOR5, AT4G26310, AT4G11560, AT5G25920, CCD8, BUBR1, RLP30, AT3G05130, AT3G04150, AT4G19360, AT1G52220, AT2G38500, AT5G13225, AT3G43750, AT1G80250, AT1G71250,
AT1G28870, RHC1A, AT4G34320, ADS1, AT2G07020, AT1G33350, MYB46, SAUR15, AT1G60700, UCP3, AT5G06450, AT5G42895, AT4G38650, AT3G56320, FY, AT1G69890, CER7, AT3G50674, AT2G34820, AT5G57060, CHX6A, GLK2, CP12-2, AAC3, NAC061,
AT5G41774, AT3G01324, AT4G39795, TRP1, CESA6, AT5G25170, BZIP53, SK10, AT1G21810, AT3G25011, TRM4, GolS4, AT2G44090, AT5G49320, AT5G10570, AT5G14470, AT1G75170, AT4G10330, CBL7, ALS3, LCV2, AT2G31271, AT1G27752, RPS5, AT2G18370,
HB23, AT4G17700, AT3G07840, AT3G05937, AT2G36480, RLP55, AT3G54200, AT3G14970, PGM3, AT3G52345, BT1, AT3G58220, AT1G48970, ABCA12, SIP1, AT2G40270, AT1G24530, AT1G66130, PDV2, HMGB3, AT1G47280, AT5G37140, AT3G51760, INP1, CER10,
AT1G34520, AT4G30260, AT1G28860, AT4G17000, AT4G26055, AT1G72130, TSO1, AT3G43940, AT2G33190, MPK14, AT1G66290, PA200, AT1G10340, AT5G48310, ckl12, TPL, AT4G10603, MEE23, IQD18, NAC003, AT2G17760, XTH19, AT5G54010, AT2G26610, VAB3,
AT1G15385, RGLG2, IQD25, AT3G11600, hemf2, AT2G07213, FRO8, AT3G05180, IPT2, AT4G13840, OLEO2, AT5G12110, AT1G61400, ACX2, AT2G34580, PGR7, AT1G77420, AT5G05985, AT5G57410, AT5G38386, UPI, AO1, AT3G01620, TRXF2, AT5G52410,
AKR4C11, AT5G58840, AT3G48210, OFP9, AT1G20110, AT1G72580, AT1G23640, AT5G09290, KLCR1, AT3G58450, GAMT1, AT4G09070, AT1G69680, HIS4, AT1G54230, NUDT8, AT5G18780, AT5G46490, PP2-A3, AT5G04170, MYB30, AT1G76290, AT4G23460, AT5G18755, AT3G28900,
DL1, AT5G59613, IAA20, AT1G04380, TTG2, AT5G64500, AT1G62840, AT3G06000, AGD2, AT3G53611, AT3G22770, AT4G30020, AT5G07740, HDG7, AT5G66150, AT1G02575, PPa4, AT3G55160, BBX10, AT2G38646, AT4G31510, AT2G20030, AT2G18200, AT5G25330, AT5G56890,
AT1G11850, AT1G54420, AT3G52260, AT1G03106, AT4G10925, YKT61, MRPL11, RABG3d, AT3G07580, AT2G37200, MTP11, HOL2, AT4G20860, AT3G21000, AT4G12380, NF-YB1, AT1G34420, AT1G07120, AT4G18490, AT3G53650, AT4G08160, AT4G19460, AT2G37750, AT5G13880, AT3G48070,
UGD1, AT3G46890, DPA4, AT3G03130, RRA3, SOT7, AT3G27900, AT4G37820, GRP9, AT2G27630, AT1G15590, AT3G29130, RLK1, AT5G37420, AT1G57565, AT3G29110, LHCA2, PERK10, AT1G56380, AT1G80290, TRM82, TIM13, AT4G16745, AT3G47400, AT4G39345,
AT1G60750, ASP3, ATG18H, emb1273, AT3G46360, AT5G52480, AARE, SUVH9, AT1G75860, PPa5, NTRC, AT4G39838, AT3G05990, PRA1.A3, AT5G03900, AT5G42203, AT4G16920, AT2G36600, SNX2b, AT1G28680, AT5G19670, AMT1;3, SNL1, AT3G12870, AT1G61667,
AT2G28270, AT5G22390, AT4G17080, EMB2271, AT2G29040, AT2G35680, SCL13, AT1G18980, AT5G19390, EXPA12, DRP4A, AT5G27560, AT2G27560, NATA1, AT3G48510, AT2G45040, AT1G76580, HSBP, AT4G24070, AT2G14635, cpHsc70-2, AT3G59340, AT3G53400, AT1G14048, AGL50,
CRT1b, AT4G24420, TAT3, BRIZ1, sks11, DMP1, AT2G33850, CHX24, AT4G39290, AT1G23070, EXPA10, LSF1, AT1G28610, XLG1, LCR45, AT1G11860, HCEF1, AT1G78820, AT4G37170, AT4G08530, CB5-C, AT3G22720, AT1G51970, AT1G59850, AT3G59455,
PRMT10, E13L3, PIR121, VAMP721, AT2G28810, CERK1, ADK1, APRR8, AT2G43180, AT5G53490, AT5G37200, AT4G00305, MIR399c, AT3G49320, AT1G23250, AT5G28237, IRX15, PSK1, AT3G04545, AT3G02590, AT1G10180, AT1G16650, FAR5, AT2G43700, SAD2,
AT4G10890, EXPA11, AT2G37660, AT2G41200, AT5G46440, TIN1, NAF1, AT1G48510, AT5G01460, AT5G45745, AT5G11600, AT3G57420, AT5G01070, AtPOT1a, AT3G60560, PRP1, AT3G21755, RIC5, WHY1, AT1G53705, AT2G16405, PCR11, APD2, AT1G19500, AT1G50980,
AT1G49900, AT3G58440, AT5G57080, AT2G25780, AT1G73950, ARV1, HRD, AT1G20920, AT1G49390, AT2G46100, AT3G52760, AT5G12236, AT4G01335, AT1G29430, AT4G14780, AT1G74870, AT2G01630, AT4G01328, DLAH, AT1G32160, AT1G51410, AT5G09850, AT1G69790, AT3G45500, ERD9,
AP19, LOX5, AT5G17250, AT5G16610, AT5G61890, AT3G54130, AT4G00780, AT4G22840, AT5G46460, NUDT11, 5PTase12, AT5G54375, AT2G26850, AT2G26240, AT1G08910, AT2G40095, AT3G18957, AT4G38640, AT5G49780, GLIP1, AT1G16860, DSEL, NFD3, TRZ1, AT1G29640,
PRB1, WOX11, AT1G03230, AT5G14020, AT4G20430, DTX35, AT4G11910, UGT74B1, AT4G00752, AT3G01570, AT2G39865, AT2G30650, AT3G12730, BSU1, UBQ9, HWS, CYP78A6, GLN1.3, AT1G65570, AT3G13525, AT1G52680, AT3G23960, AT3G25200, AT3G57640, AT4G05240,
AT5G16810, AT4G34170, AT1G01400, SYP52, AT1G04684, AT2G23110, MAMI, GRP5, AT1G19390, GRP4, UTr7, AT5G24510, APX3, AT1G12990, AT1G30670, AT1G06645, AT3G57960, AT4G22850, AT3G10440, AT1G27850, AT4G14100, BPS3, UBA 2, AT2G02970, DRP4C,
AT4G29620, LCR38, YUC4, AT2G35070, AT5G40690, AT3G28570, AT5G50410, DBP1, AT1G33290, SAT32, GSTU18, AT1G34070, AT3G59200, CLE14, AT5G53635, AT1G71300, XRCC3, AT3G06890, AT5G49040, AT5G41765, AT5G44450, AT1G50580, GSTU25, ARF16, AT5G15750,
AT3G44760, AT3G18280, AT5G14980, LCBK1, ATLIG4, AT1G71780, ABCB1, AT4G22265, XCP2, AT3G08520, AT2G36950, MPK16, AT1G30910, AT1G50070, AT1G75600, GlcNAc1pUT2, AT4G33150, ATL43, CYP709B2, AT1G22680, AT3G62422, AT2G35470, SUS6, AT3G17780, CRF12,
AT4G35510, AT5G55830, PLT2, AT1G27050, WRKY8, AT3G28155, AT1G36070, AT1G55070, UBQ11, AT1G65250, ATMAP65-6, BAG2, AT1G26410, MPK20, AT3G62590, EXO70H4, AT1G03960, AT4G38552, AT1G57720, AT4G08730, AT4G37295, AT5G35631, AT2G32710, AT5G12300, AT2G40720,
AT5G18470, AT3G16680, HAF2, AT1G26420, AT1G66930, AT1G57630, AT2G43610, AT1G28700, AT3G44170, AT3G08740, AT5G45630, BAC2, BAT1, AT1G13850, AT2G34080, AT3G02390, GDC1, AT3G27250, AT4G18425, EXO70A2, AT1G29200, AT3G24535, AT5G23550, AT3G26440, AT5G65305,
UPS1, AT2G18890, TET16, AT1G34575, AT5G60070, AT5G35730, AT3G49460, AT5G47440, AT3G61790, AT5G64505, AT1G61575, IAA11, AT3G08570, AT3G56350, AT5G24010, CYP86C2, NAC028, AT1G42120, GT2, MIR777, AT4G36580, ZIP7, AT2G31345, BG3, AT1G31450,
ERL1, EXPA5, AT3G05060, AT4G04404, AT5G55060, AT5G24735, AT5G67455, CBL3, AT5G02180, CRTISO, AT2G46620, AT4G34800, COBL11, AT5G66390, AT1G70640, AT3G53810, AT1G20550, AT5G62420, AT5G04730, AT3G06460, ENODL20, MYB97, AT3G11130, SRO1, AT1G18070,
AT1G27070, WIH3, RLP24, AT3G59240, scpl21, AT3G03400, PHT1;5, AT1G30130, AT5G55950, bZIP7, NTL, CNGC7, AT5G57640, AT3G52620, AT3G07570, AT5G40750, LBD18, SAH7, LBD25, GSL11, AT2G39040, AT1G30440, SS3, AT2G33300, AT3G60050,
AT5G08320, AT4G38050, MSR1, AT1G66920, TPS9, SPPL5, AT4G08360, PE11, RIC4, AT3G10430, RECA3, PRA1.B4, AT4G02760, AT3G10580, ABC4, AT1G44830, AT5G24680, AT4G21300, AT5G17850, MS2, AT3G42180, AT5G25320, FLS2, APX6, HB24,
AT1G17620, AT5G18910, AT4G18090, DAR7, AT1G23460, AZI1, AT2G27670, AT1G32780, AT3G63006, AGL89, AT5G54820, AT1G72416, AT5G11960, AT1G13930, AT3G27510, BGAL17, AT2G35430, AT1G79480, AT1G61420, LCR56, AT5G06010, AT5G35160, AT1G80810, AT3G18120, ACS7,
AT3G49970, AT3G25570, AT4G38840, AT5G44005, AT4G09587, TPS10, PYD1, PIRL4, ACD1, AT1G21580, AT1G50000, AT1G67856, AT4G02170, AT1G32880, AT5G65220, AT3G46920, AT1G28160, AT5G24820, BAG3, AT2G41950, AT3G16930, PYD4, AT1G49032, AT3G46870, AT5G14610,
AT1G66855, LAC13, AT1G80320, AT3G14855, AT2G16050, AT1G78210, AT1G70380, AT2G35420, AT1G58245, AT1G27595, AT1G33710, TGG2, AT1G02650, AT5G40470, AT2G42190, AT2G36540, UGT73B3, PERK11, AT1G06750, FDM3, DEG3, AT1G26090, AT5G18030, RAD5, NAC058,
UGE3, BGLU40, AT1G21695, AT4G27657, AT1G64050, PAHX, NdhT, SUC9, LCB1, AT3G62040, PLDALPHA3, AT4G38825, AT2G39870, AT1G01100, AT1G03670, AT2G12461, AT3G01572, AT5G10946, AT3G12775, G3Pp3, AT2G15880, AT4G39760, AT3G17920, BGLU31, ABCI14,
AT1G73340, CXE5, AT1G20070, ATTPPA, AT3G23370, AT3G52550, PPR336, ACX5, G4, AT1G32600, AT3G46050, AT5G61340, AT3G56760, AT1G03365, AT3G06330, AT3G54310, GRXC1, AUR3, CID12, ACHT4, RBE, AT4G23870, AT3G01060, AT5G16285, AT2G41780,
AT1G54930, AT4G20190, AT3G13140, PR4, AT4G19420, AT1G26270, CLE9, SCE1, AT1G12850, AT2G36261, AT4G38090, AT3G28190, AT2G44360, AT4G04340, DAD2, AGL8, AT5G22700, AT1G73900, KCS15, AT2G15110, 5-FCL, AT5G17380, AT5G26330, UGT74D1, AGL55,
RGF2, AT4G40070, MIR418, ADF5, AT4G03150, AT1G09880, AT5G58000, ABCG35, AT5G10620, AT3G04600, AT5G55460, AT1G27260, AT4G13200, CASP4, AT1G10800, AT4G35670, AT3G50620, AT4G32190, UNE14, AT2G20463, AT5G25040, AT5G49640, CRF8, MPK1, SRO5,
AT4G28160, AT1G71410, AT1G22480, AT4G16050, AT3G50050, AT1G75060, AT2G43740, ST4C, CYP76G1, AT5G17980, AT3G16880, AT1G62630, AT3G59765, SCPL34, ATG18B, AT1G64130, IAA31, BAP2, AT3G27330, AT3G54520, HO4, HSFA3, CDSP32, AT3G44955, AT1G31240,
AT5G54870, RFC3, BHLH92, AT1G02570, ARI10, AT1G20100, AT3G53402, AT4G33040, MYB115, AO4, AT5G04910, AT2G33320, CYP72A8, AT5G64010, AT1G13755, RCI2A, AT4G11340, AT1G03620, AT2G01870, AT5G47000, AT4G27620, WRKY26, NAC041, DAN1, RGP2,
AT4G05265, USP, AT2G38690, AT1G73390, AT4G18850, AT3G17370, AT1G63510, AT4G12750, AT4G22960, AT3G53370, AT3G58877, AT1G50440, TDR1, CSLB02, NIP2, GSTF4, AT2G05790, AT1G23180, ADT5, AT3G15440, AT1G72010, AT1G78280, WPP1, AT3G06770, AT3G27590,
AT2G45300, AT5G25470, UPF3, AT2G18196, AT1G58230, UMAMIT7, TET14, AT3G05950, AT3G24216, AT4G17260, AT2G21480, AT5G48320, AT1G04910, AT5G46270, BIG, LUG, AT1G52200, AT3G61310, AT3G07900, AT3G62270, CYP76C6, SDG16, BIN2, TON1A, AT1G53180,
AT2G39725, DG1, AT1G16858, VAP27-1, UGLYAH, RLP23, EMB3137, AT1G74800, AT1G28880, AT5G16360, MIR393b, AT1G17430, AT5G64110, DOT3, PRF3, AT1G73770, DBR1, AT2G02900, XYP1, DVL21, AT1G53250, RALF23, AT1G04990, AT1G03510, ARAC5,
AT5G64450, AT2G41473, AT3G44590, AT1G77770, AT5G09710, RABA2c, AT4G21700, SBTI1.1, RER1B, AT2G21630, AT2G16300, AT3G55190, AT1G27000, AT2G29790, AT3G19790, PC-MYB1, AT3G49051, AT2G25330, VAB1, TGA7, CAM3, AT1G05510, AT3G19615, MYB14, AT3G52900,
AT5G65320, AT2G47530, AT1G08340, AT5G18130, LAS, CHX14, AT3G51270, AT5G05910, AT1G42980, AT2G19920, DOF4.3, AT1G18486, CSD3, LHW, AT5G24080, AT3G48195, AT1G15757, AT1G50080, AT3G19620, AT1G16770, AT1G01630, AT1G19110, AT1G77730, AT5G53230, AT2G35410,
C/VIF1, WNK9, AT4G31200, MCCA, LHCB3, URH2, AT2G32500, DCAF1, CXE18, PARG2, AT2G44140, AT5G65130, EXPA4, KRP6, FKBP13, RBL1, AT3G21470, AT5G14602, PRA1.A2, AT5G10770, ACS8, AT1G79620, BRK1, AT1G79640, VPS46.2,
AT1G80580, MMZ1, DREB19, AT1G75200, AT1G21480, AT2G29452, GRP19, AT5G58110, EXPA6, AT2G42670, AT3G25430, GLTP2, AT5G41750, AT4G28150, OZF1, AT3G25130, AAE15, AT4G23780, AT4G15820, AT1G49832, AT3G24210, AT4G26170, AT1G01500, AT3G27680, EBF2,
AT5G47306, AT5G14550, AT3G18680, AT1G04340, SPPL2, AT4G37860, BPS1, AT4G16790, JAC1, ACYB-2, ROPGEF3, XLG2, AT3G29635, AT4G33780, AT5G44440, AT1G23110, GGPS4, RLP20, BXL3, AT2G17723, AT1G34580, AT2G17670, STP6, AT1G32920, AT2G12646,
ECA4, CHX21, PGSIP1, PSKR2, p24delta5, WOX7, AT5G04386, AT1G53930, SK7, AT5G67040, AT4G19440, AT4G39670, AT1G12440, AT2G03010, ARABIDILLO-1, ECH2, AT5G09820, AT4G13918, AT4G01700, AT1G20940, AT2G29520, RTM2, CRK14, SCRL26, AT5G26670,
TCH4, AT4G25770, CPK26, AT1G65110, AT5G14990, AT4G22640, AT3G19274, SRP2, AT4G28460, REM1, AT3G44006, AT2G29870, MP, AT5G25560, AT1G21080, GSL09, AT2G25500, AT5G25490, AT4G04090, AT1G55930, ALMT1, AT3G25580, AT5G60080, AT3G02480, KCS10,
AT5G10695, AT1G15450, AT3G59350, EML3, NACA5, RWA1, AT2G41600, OFP3, NTF2A, AT1G52650, CTL2, AT1G61200, AT3G45830, AT5G41780, IQD19, ATL63, AT3G13857, AT2G23400, AT3G18460, NFD5, AT3G05900, AT2G44760, AT3G18773, MBF1A, AT1G80230,
AT2G18721, AT4G36180, AT4G22240, AT1G28260, AT2G35480, AT5G40180, SVL4, AT3G51700, AT3G21130, RL5, GAD5, TRM30, KLCR3, AT5G67000, RAS1, AT1G71940, AT1G79470, AT2G38350, AT1G64890, AT3G47920, AT1G26800, CEP2, AT2G21780, AT3G13410, MEA,
TES, GSTU14, GL2, MYB36, AT5G27010, SLAH1, TAPX, AT5G42490, ABCB9, AT5G08340, BUB3.1, ABCG10, AT3G43430, AT3G15605, TRN2, ERF8, NFU5, AT5G65687, AT1G21990, AT4G16030, NAC004, AT2G43960, AT3G14360, AT3G18450, AT5G09280,
CRK16, AT5G51890, ARP4A, AT1G61360, GCL2, RS31a, SPT, AT5G40720, AT1G13000, AT3G07080, AT4G38350, AT1G74450, AT3G58250, AT1G12030, RIC3, AT3G04660, MC9, AT5G49050, AT1G04720, MIR169h, AT3G20898, AT4G36420, AT5G37320, AT3G22104, NAC006,
ARI9, AT2G27505, AT4G39530, AT3G10080, PYL7, ILL5, AT4G21240, AT3G02420, AT3G25550, AT2G38255, AT5G27310, AT5G46640, AT1G13380, FRS12, AT3G05935, AT2G39530, AT4G14226, AT1G63340, AT3G20490, AT3G27416, GSL04, AT1G64010, AT1G29240, AT3G12640, AT3G27220,
RABC2A, AT3G24840, CLE20, AT2G44580, AT3G18180, AT5G13340, ENODL14, BGAL16, AT3G50640, AT1G70782, RLP3, AT5G48370, AT2G11778, G3Pp2, AT4G32440, AT4G03620, AT1G61640, AT1G23710, AT1G06148, AT-HSFA5, AT5G48740, AT5G02980, IPMI2, AT3G06630, SMAP2,
AT1G03020, AT5G03590, MGP4, AT1G24145, AT1G03740, AT1G62760, GLR3.4, PHS1, SMB, AT4G01810, EMB2804, AT5G25770, AT1G50575, UNE17, AT4G29950, AT1G68526, AT2G22520, RPH1, AT1G77580, AT3G06035, EC1.2, AT1G11572, GH9B15, PMT2, AT5G53020,
PDLP7, FUM2, AT1G33360, BLOS1, AT2G17070, ROC4, BRI1, SDG4, AT3G47010, AT3G23390, AT1G19900, BIO1, AT1G73040, LRE, AT2G23100, AT3G62050, UGT71C2, GUS2, CYP76C4, AT1G06135, AT1G03502, AT1G12960, AT5G35740, AT1G57780, FBP7,
AT1G58055, RGS1, IQD30, AT1G22750, AATP1, AT4G28405, AT4G37175, AT3G58900, AT4G28450, SQS2, SCPL45, AT1G64625, SEC15A, SUVR2, PR1, NRPB6B, HTA6, AT4G38100, AT2G31990, AT4G00030, PMZ, AT3G46930, AT3G13662, DBE1, CRF1,
AT5G05800, RALFL32, AT1G76370, TED6, AT5G39430, AT3G23420, CPL5, AT1G29025, NTMC2T5.1, AT1G03022, A/N-InvC, AT1G29580, TRM3, AT1G06650, ARI11, AT3G48550, AT4G21780, AT4G35025, AT3G45820, AT3G04990, TPX2, PUX2, AGD8, SK6, CYP71A13,
AT5G03360, AT5G41490, ROD1, ARI16, AT3G10320, AT1G49210, FAB1B, LHCB2.3, AT1G78070, AT4G08760, ATXR2, AHG2, AT5G37220, AT2G30550, AT5G44990, HWI1, NTMC2T6.2, LPPbeta, AT3G19230, AT1G22080, Tic62, AT1G69990, BLH3, AT5G48657, AT1G08790,
AT1G77270, AT1G06925, HB-12, AT5G57700, RBCS2B, AT3G47110, AT4G01640, DWA2, AT5G59110, AT1G08040, IQD5, AT3G55670, PRXCA, AT3G12100, AT2G30270, AT1G55040, AT5G03380, M10, BHLH32, AT3G04550, AT4G22160, AT3G11350, AT3G17740, AT4G22505, ILR1,
AT4G31250, AT5G19900, RPSAb, AT5G28950, AT5G67610, CYCP4;3, AT5G44375, AT3G15450, OPR2, AT3G02750, AT3G49810, AT3G48237, AT2G42290, AT2G03310, MMD1, AT2G38905, AT2G32970, EXO70G2, ILR2, AT5G25475, AT3G20655, AT1G34570, AT3G47610, AT1G29720, TUA2,
AT2G19120, PHB5, EMB175, EMB3006, AT1G55220, ATUBC2-1, KIS, AT1G43666, AT1G71740, KOB1, VCL1, AT1G63530, AT3G05936, MLO13, AT5G46660, AT1G13480, AT1G74620, AT4G28650, EBS3, AT4G14615, AT3G55920, IMP4, AT2G32880, AT4G04320, AT3G12830,
AT1G78520, AT1G02830, AT1G58007, CML42, AT1G63010, AT5G37210, DOGT1, AT4G30040, AT3G56930, AT3G02650, AT3G45965, AT5G09480, ABCG12, TO1, PUM21, AT3G57930, SNRK2.10, AT5G62580, AT4G39050, PBL1, GRP-3, AT1G65140, AT4G36515

Regulon: SMB binding targets
Family: NAC
Product: NAC (No Apical Meristem) domain transcriptional regulator superfamily protein
GEO sample: GSM1925596
